Organism: Homo sapiens
Source: LncTarD

Positively regulated targets (2):
- RORA (RAR related orphan receptor A): Anaplastic thyroid carcinoma, ceRNA(miR-124-3p), cell proliferation(+);apoptosis process(-); PMID 34421987
- PTEN (phosphatase and tensin homolog): Endometrial cancer, ceRNA(miR-205-5p), cell proliferation(-);cell migration(-);cell invasion(-);apoptosis process(+); PMID 32913516

Regulator (lncRNA or gene): RP11-395G23.3
